positive regulation of lysosome organization
Homo sapiens, Gene Ontology annotations

Any process that activates or increases the frequency, rate or extent of lysosome organization.

Identifier: GO:1905673
Synonyms: positive regulation of lysosome organisation; up regulation of lysosome organisation; up regulation of lysosome organization; up-regulation of lysosome organisation; up-regulation of lysosome organization; upregulation of lysosome organisation
Parent terms: is a positive regulation of vacuole organization; is a regulation of lysosome organization
Regulates: positively regulates lysosome organization
Aspect: biological process
Evidence codes: IDA direct assay; IEA electronic annotation

Genes annotated directly (6):
- MCOLN1 (mucolipin TRP cation channel 1): involved in, IDA PMID:25720963
- IRGM (immunity related GTPase M): involved in, IDA PMID:32753672
- GABARAP (GABA type A receptor-associated protein): involved in, IDA PMID:34597140; IDA PMID:39423796
- STING1 (stimulator of interferon response cGAMP interactor 1): involved in, IDA PMID:39423796; IDA PMID:39689715; IEA
- GRN (granulin precursor): involved in, IDA PMID:28073925; IEA
- PPP3CB (protein phosphatase 3 catalytic subunit beta): involved in, IDA PMID:25720963; IDA PMID:32753672
